nuclear telomere cap complex
Xenopus laevis, Gene Ontology annotations

A complex of DNA and protein located at the end of a linear chromosome in the nucleus that protects and stabilizes a linear chromosome.

Identifier: GO:0000783
Parent terms: is a telomere cap complex; is a nuclear protein-containing complex
Child terms with annotated genes: shelterin complex (3); CST complex (2)
Aspect: cellular component
Evidence codes: IEA electronic annotation

Genes annotated directly (3):
- acd.L (ACD shelterin complex subunit and telomerase recruitment factorL homeolog): part of, IEA
- acd.S (ACD shelterin complex subunit and telomerase recruitment factor S homeolog): part of, IEA
- terf1.L (telomeric repeat binding factor (NIMA-interacting) 1 L homeolog): part of, IEA

Further genes annotated to more specific terms (3):
- stn1.S (STN1, CST complex subunit S homeolog)
- ten1.L (TEN1 CST complex subunit L homeolog)
- tinf2.L (TERF1 (TRF1)-interacting nuclear factor 2 L homeolog)
